AKAP8L (A-kinase anchoring protein 8 like)
Homo sapiens, ChEA3 tissue library, muscle

Content: genes co-expressed with the factor in samples of this tissue

Co-expressed genes (300):
RHOT2, DOC2GP, PTH1R, SLC30A3, OBSL1, ZSCAN18, CRACR2B, NRTN, ADGRB2, TESC, WDR6, PTOV1, DIPK1B, TRMU, BMP7, SNRNP70, CASKIN1, CLCNKA, GABBR1, VSTM2L, NAA40, GATA4, MATCAP1, CIRBP, NKX2-5,
PPP2R1A, KCNH2, TLE6, ZNF692, BRAT1, ERBB2, GAL3ST3, FXYD6, GATA5, ISYNA1, FAM131C, ZMYM3, JUP, APBB1, PRKCZ, ZNF444, PPP1R13B, SREBF2, EFNB3, PI4KAP2, GJA3, HID1, MMP15, KRABD3, RHPN1,
TOP3B, CRIP2, ABCA7, PDE6B, PRR36, COQ8B, ANKZF1, KMT5C, MST1, SPPL2B, ARRDC1, EZR, FAM222A, SLC26A11, IRX4, AMT, CAMSAP3, ARHGAP33, SLC25A29, CHKA, NISCH, ATG4B, RNF207, MAPK8IP3, PI4KAP1,
TSPOAP1, YJEFN3, PAQR6, NINL, LSR, OGDHL, CIB2, ZSCAN1, TMEM259, MAPKBP1, CPSF1, SAMD10, TM7SF2, FBH1, ADCY6, RBPMS2, ADCY5, KDM4B, LPCAT4, EXTL3, AJM1, KCNJ5, GBA2, RRP7BP, BCAM,
RTN4RL1, GCK, GOLGA2P7, SPSB4, RADIL, KCNQ1, ZNF467, MBD1, TRPM4, PPP1R26, OR2H2, HAND2, CLCNKB, CACFD1, SHC2, DPH7, TSEN54, FGF18, MYBPC3, RNF44, FAM3A, KNDC1, DDR1, NOD1, PFKP,
SAMD1, DHRS13, ADGRL1, LRRC4B, SMIM10L2A, PRICKLE4, PNCK, SEPTIN5, ZNF775, KLHDC8B, PRKRIP1, MACROH2A1, JPH3, PRDM16, RP11-5P18.10, LRFN1, REEP2, PLPPR3, PNMA3, TMC6, MGAT3, EPOR, LLGL2, SNRPN, NDRG4,
HDAC5, TMEM74B, CYFIP2, ABCD4, USP11, TNNT2, KIFC2, ANKRD63, COL23A1, SAFB, CLDN9, SLC4A3, TMEM200C, NKX2-6, HK1, EPHB3, LMNTD2, RBM10, CEP131, MARK2, MYZAP, HDAC6, ISOC1, ROGDI, MAGEF1,
BIK, MACROH2A2, MTUS2, ZNF219, CACNA1G, STX16-NPEPL1, DOT1L, STRN4, PLEKHA7, SOX12, MTA1, PCSK4, SMIM1, GRAMD4, MAN1C1, CAPN10, RP4-669L17.8, MIGA2, BRSK1, HCN4, CDC42BPG, NELFA, CELSR1, SLC26A6, TSC2,
INPP5E, MAPK4, SIX5, DNAJC5G, CHKB, TEAD3, H1-10, PPP6R1, MKRN1, SCNN1D, LRCH4, ATP1A1, DMWD, EFNA1, SYN1, SMG5, MPP2, LRSAM1, RASSF7, B4GALNT3, SEPTIN12, LMTK3, MAT1A, CABIN1, TBKBP1,
ARVCF, GNG7, GPR162, ZNF446, CERS4, KLHL25, ASPG, CTB-50L17.10, SMAD6, RIMS3, DCST2, EPN3, NLGN3, AMH, DTX3, GTPBP1, GSE1, HSPB7, IGSF3, KDM5C, DOK4, PATZ1, EMILIN2, P4HTM, RASSF5,
PAK4, LMTK1, PLCB2, REEP6, HAGHL, ZNF48, GTF3C1, UNC5CL, TSC22D4, TRIM28, CLASRP, LDB1, KLC4, HIP1R, APOE, DLG3, ADAM11, CADM4, ZFTRAF1, SGSM3, SGSM2, SH3GLB2, KAT2A, PBX2, SUPT5H,
SLC22A17, MYL7, TMEM25, ZBTB46, ZNF653, SUGP2, GGA2, UBE2O, MYL4, CCDC183, BCL9, BRINP2, HEY2, PPFIA3, RASGRP2, FAM201B, CACNB2, ZNF211, MAMDC4, ZCCHC3, CFAP77, ZNF316, RP11-34P13.15, COL18A1, EMC10
